Organism: Homo sapiens
Source: Harmonizome dataset InterPro Predicted Protein Domain Annotations
Set type: protein domain
Association: protein-protein domain associations by sequence similarity to domain signatures
Measurement: association by computational motif search

Genes (16):
- IRF8 (interferon regulatory factor 8)
- IRF7 (interferon regulatory factor 7)
- SMAD6 (SMAD family member 6)
- IRF4 (interferon regulatory factor 4)
- SMAD4 (SMAD family member 4)
- DUSP15 (dual specificity phosphatase 15)
- SMAD1 (SMAD family member 1)
- IRF3 (interferon regulatory factor 3)
- SMAD5 (SMAD family member 5)
- IRF5 (interferon regulatory factor 5)
- SMAD2 (SMAD family member 2)
- SMAD3 (SMAD family member 3)
- SMAD9 (SMAD family member 9)
- IRF6 (interferon regulatory factor 6)
- SMAD7 (SMAD family member 7)
- IRF9 (interferon regulatory factor 9)

Set: SMAD domain-like
Link: https://www.ebi.ac.uk/interpro/entry/IPR017855
